Gene list: Muscle-mesothelial cell
Species: Homo sapiens
Database: Harmonizome dataset Tabula Sapiens Gene-Cell Associations
Description: mesothelial cell from muscle associated with CL_0000077 (Tabula Sapiens)
Set type: cell type
Association: gene-cell type associations by differential expression of gene across cell types
Measurement: gene expression by RNA-seq

Genes (100):
- SYT4 (synaptotagmin 4)
- ITLN1 (intelectin 1)
- TMEM151A (transmembrane protein 151A)
- PKHD1L1 (PKHD1 like 1)
- CARNS1 (carnosine synthase 1)
- CALB2 (calbindin 2)
- BCHE (butyrylcholinesterase)
- KCNH5 (potassium voltage-gated channel subfamily H member 5)
- CLDN15 (claudin 15)
- KCTD4 (potassium channel tetramerization domain containing 4)
- TTN (titin)
- PRPS2 (phosphoribosyl pyrophosphate synthetase 2)
- NKX3-1 (NK3 homeobox 1)
- TPM1 (tropomyosin 1)
- ABCA3 (ATP binding cassette subfamily A member 3)
- HACD1 (3-hydroxyacyl-CoA dehydratase 1)
- PEBP4 (phosphatidylethanolamine binding protein 4)
- HBA2 (hemoglobin subunit alpha 2)
- OGN (osteoglycin)
- MGAT4C (MGAT4 family member C)
- MGARP (mitochondria localized glutamic acid rich protein)
- KHK (ketohexokinase)
- AMY2B (amylase alpha 2B)
- EEF1A2 (eukaryotic translation elongation factor 1 alpha 2)
- KLK1 (kallikrein 1)
- CSTB (cystatin B)
- PYGM (glycogen phosphorylase, muscle associated)
- RAB11FIP3 (RAB11 family interacting protein 3)
- BAMBI (BMP and activin membrane bound inhibitor)
- TMEM38A (transmembrane protein 38A)
- ROM1 (retinal outer segment membrane protein 1)
- MMP15 (matrix metallopeptidase 15)
- KLHL31 (kelch like family member 31)
- SLC25A4 (solute carrier family 25 member 4)
- LDB3 (LIM domain binding 3)
- NEBL (nebulette)
- CHAC1 (ChaC glutathione specific gamma-glutamylcyclotransferase 1)
- CCDC80 (coiled-coil domain containing 80)
- ADGRB2 (adhesion G protein-coupled receptor B2)
- CNFN (cornifelin)
- LAPTM4B (lysosomal protein transmembrane 4 beta)
- CRYZ (crystallin zeta)
- AK4 (adenylate kinase 4)
- MLLT11 (MLLT11 transcription factor 7 cofactor)
- GSTM3 (glutathione S-transferase mu 3)
- ACP5 (acid phosphatase 5, tartrate resistant)
- HSPB7 (heat shock protein family B (small) member 7)
- OBSCN (obscurin, cytoskeletal calmodulin and titin-interacting RhoGEF)
- CRYAB (crystallin alpha B)
- C1QL1 (complement C1q like 1)
- CACNB2 (calcium voltage-gated channel auxiliary subunit beta 2)
- DOK4 (docking protein 4)
- FLNC (filamin C)
- ALDH1B1 (aldehyde dehydrogenase 1 family member B1)
- AKR1B1 (aldo-keto reductase family 1 member B)
- CLIC3 (CLIC family member 3)
- GALNT9 (polypeptide N-acetylgalactosaminyltransferase 9)
- EMC10 (ER membrane protein complex subunit 10)
- CMBL (carboxymethylenebutenolidase homolog)
- BCO2 (beta-carotene oxygenase 2)
- PDZK1IP1 (PDZK1 interacting protein 1)
- PLA2G1B (phospholipase A2 group IB)
- CSTA (cystatin A)
- PEG10 (paternally expressed 10)
- FILIP1 (filamin A interacting protein 1)
- HAS1 (hyaluronan synthase 1)
- DPYS (dihydropyrimidinase)
- LRRK2 (leucine rich repeat kinase 2)
- CRYL1 (crystallin lambda 1)
- ACTA1 (actin alpha 1, skeletal muscle)
- SLC3A1 (solute carrier family 3 member 1)
- NEB (nebulin)
- GCHFR (GTP cyclohydrolase I feedback regulator)
- ISYNA1 (inositol-3-phosphate synthase 1)
- HHIP (hedgehog interacting protein)
- ACTC1 (actin alpha cardiac muscle 1)
- C1QTNF4 (C1q and TNF related 4)
- MYRF (myelin regulatory factor)
- PPP1R12B (protein phosphatase 1 regulatory subunit 12B)
- SNTA1 (syntrophin alpha 1)
- SLC4A4 (solute carrier family 4 member 4)
- MARCO (macrophage receptor with collagenous structure)
- C1QB (complement C1q B chain)
- ALDH1A2 (aldehyde dehydrogenase 1 family member A2)
- TMOD1 (tropomodulin 1)
- FDX1 (ferredoxin 1)
- CPB1 (carboxypeptidase B1)
- MDH1 (malate dehydrogenase 1)
- SOX12 (SRY-box transcription factor 12)
- NECAB1 (N-terminal EF-hand calcium binding protein 1)
- SERPINE1 (serpin family E member 1)
- SLC39A8 (solute carrier family 39 member 8)
- FGF18 (fibroblast growth factor 18)
- RAMP1 (receptor activity modifying protein 1)
- KCNH2 (potassium voltage-gated channel subfamily H member 2)
- PRICKLE1 (prickle planar cell polarity protein 1)
- CA9 (carbonic anhydrase 9)
- ESYT3 (extended synaptotagmin 3)
- MMP24 (matrix metallopeptidase 24)
- ALDH4A1 (aldehyde dehydrogenase 4 family member A1)
